microRNA set: L-dopa decarboxylase activity (GO:0036468)
Species: Homo sapiens
Database: miEAA, GO Annotations indirect mature

microRNAs (1):
hsa-miR-145-5p
